carbon dioxide sensitive neuron
Drosophila melanogaster, Alliance of Genome Resources curated wild-type expression

Neuron involved in the detection of carbon dioxide (GO:0003031).

Identifier: FBbt:00100045
Synonyms: CO2 sensitive neuron
Parent terms: is a chemosensory neuron
Child terms with annotated genes: adult olfactory receptor neuron Gr21a/63a (3)

Genes expressed here (2):
- Ir56d (Ionotropic receptor 56d): (adult stage, in situ reporter) PMID:30315166
- Ir25a (Ionotropic receptor 25a): (adult stage, immunohistochemistry) PMID:29276056

Further genes annotated to more specific terms (3):
- Galphaq (G protein alpha subunit q)
- Gr21a (Gustatory receptor 21a)
- Gr63a (Gustatory receptor 63a)
